# ZNF800 (zinc finger protein 800)

Organism: Homo sapiens
Source: ChEA3 tissue library, heart
Content: genes co-expressed with the factor in samples of this tissue

Co-expressed genes (300):
PIGH, SPTA1, CTD-2206N4.4, TPT1P5, RP11-146N23.1, CYP3A4, NBPF25P, ABTB3, POLR3K, FBXO8, DDX56, NPHP1, SF3B3, MAP4K2, SGMS1, ATP6V1C1, ATRIP, G2E3, TSEN54, INO80, SHANK1, APOL6, GABPB2, H3P36, AC025750.5,
H2BP6, RP11-613F7.1, AC007969.5, PRR22, TEX15, STAG3L3, SYT17, MIMS1, KAT6A, TMEM167B, ZNF70, BEND5, BMP2K, CCP110, THAP6, TSEN2, TRRAP, GSR, OSBPL11, URB1, RNF215, FBXO6, FAM133B, LAYN, GMEB1,
PSMD9, GGH, CPLANE1, PSMG1, CDC42SE2, NSMCE4A, DENND4A, MRPL19, EARS2, PTPN4, PELO, FRMD4A, ZNF711, KLHL12, PHF14, MAEA, ADSS2, NAA25, ZNF839, EGLN3, FUBP3, CYBC1, AGO2, NAIP, GNL2,
LBR, GPATCH1, SPTLC3, GTF3C4, PRKACB, RBM14, DIP2B, FAR1, ELOVL7, DIP2C, CDK12, NFX1, TRIP12, PARD3, DUXAP9, SH3GL1, SLF2, PDXK, WDR33, ACBD5, TBKBP1, TMED4, CAB39, PHKB, NCAPD2,
MTHFD1, USP5, GPBP1L1, FNBP4, GUCY1A1, EPS15, AASS, UBE2J1, RO60, WDR82, SREK1, PDE4B, SRSF9, PIM1, SF3A1, ERICH3, VPS13A, SPECC1, MYBBP1A, SLC44A1, RNPEPL1, RLIM, JADE1, MTCO1P42, UBXN6,
CTDSPL, WDR90, CDC42BPA, PREPL, DGKZ, CLCN3, GJC1, ENTPD1, RAB10, NAA50, SSB, NAPA, ORAI2, CALCOCO1, DNMT1, H1-5, FAM78A, LARGE1, CSNK1E, LTAP1, MGA, PSMB1, STAG2, CAND1, RAPGEF1,
TSPAN3, DCP2, HINT3, CNOT12, TNRC18, TRIO, SFXN2, WLS, ZMYM2, HNRNPAB, ABL2, DESI1, NPEPPS, SEC11A, CBX3, EIF3M, FERMT3, ATP5MC3, HLA-C, NPM1P14, TARDBP, AFAP1, CCNL1, AHCY, TAX1BP1,
RP11-111M22.2, RAB27B, C3orf62, EIF4A1, RP11-172C16.5, ACTR3BP4, HMGN1P16, RPL32P35, CTB-179I1.2, CTB-179I1.1, RP11-122C5.2, ZNF847P, NPM1P17, CIAO2AP1, TAS2R41, RP11-507D14.4, MTND5P5, RP11-501M7.1, AC114760.1, RP11-611O2.6, COX6CP18, RP11-524L6.3, MTND1P24, RPL39P29, SSR1P2,
RP11-115M14.1, PPBPP2, RP3-365I19.2, CTD-2542C24.9, RP11-367O10.1, RP11-487E1.2, RP11-10E6.1, CTC-523E23.9, ZNF638, AC007557.5, RP11-659P15.2, OR2L9P, TRAJ40, RP11-640N20.5, DYNLL1P6, RBM38, DDX39BP1, RNF11P2, CFAP53P1, RP11-380I10.3, RP1-229K20.8, RP11-175G14.2, IFNWP15, AC009310.1, RP11-313C15.2,
CTC-830E23.1, RP11-161N3.3, RPS3P1, AC123900.2, CTD-2151A2.2, RP11-417B4.3, CTA-326K9.1, RP11-505K1.1, GCNT1P2, CTD-2272G21.1, CTB-161J7.1, RP11-378I6.3, USP12PY, RP11-483M24.2, RP11-548K12.9, RP3-495O10.1, OR5K3, RP11-1394O16.1, IGKV2D-36, RP11-492L8.1, RP11-393K12.4, RPL36P19, RP11-632K21.7, RP1-249C1.1, POLR3KP1,
MTCO1P29, AL445183.1, IGHV3-75, RP11-336F14.1, OR2AP1, CYCSP26, RP11-702M1.2, AC007253.1, MAGEB6B, RP3-388N15.2, RP11-312P21.2, RP11-244K5.7, AC139712.1, COX6CP5, RP11-545E8.1, FTH1P26, RP11-410C4.2, MTCO3P23, PRELID3BP5, OR2L8, OR8B10P, RP11-756D7.1, VDAC1P12, OR11J2P, RP1-107N3.2,
SCP2D1, RP11-402P6.6, RP11-102D18.1, RPP40P2, RP11-633G11.1, RP11-368J21.4, RP11-74B21.1, OR2W4P, POLR2KP2, RP11-703I16.2, COX6CP8, AC010904.1, RP11-717A5.1, TRAJ33, RP5-859I17.2, AC084290.2, AC010655.1, RP11-678B3.1, RP11-632K21.3, MTND5P20, SEPTIN14P21, AC004022.7, RP11-133L14.2, RFKP1, RP11-1008M1.1
